NR3C1 (nuclear receptor subfamily 3 group C member 1)
Homo sapiens, ChEA3 tissue library, retina

Content: genes co-expressed with the factor in samples of this tissue

Co-expressed genes (300):
CAST, CHP1, ESYT2, ATL3, GBE1, REEP3, SETD7, FAM120A, AHR, SWAP70, SUCLG2, IQGAP1, GLTP, YES1, PHACTR2, CBR1, MAP7D3, TM4SF1, ADAM9, CHMP2B, SYPL1, EIF2AK4, C17orf67, FAM114A1, UHMK1,
GLRX2, MET, TNFRSF10B, GNG12, DPYD, RARG, MBNL1, BAG3, LAMP1, PCYT1A, CREB3L2, TAGLN2, NEK7, REXO2, RALB, ANXA7, MYL12A, HACD2, CAPN2, PLIN3, TWIST1, PTPN14, LGALS1, DDR2, PRPS2,
FOXA1, EDEM1, PLEKHF1, PLS3, PARP4, TM9SF3, UACA, SYNJ2, CLIP1, CALU, VAMP7, MBD2, FERMT2, KCTD9, LAMC1, CLIC4, AC093616.4, TMED2, NAA50, CYFIP1, S100A3, SLC25A43, STT3A, LRRFIP1, ITGB1,
ANXA5, MYL12B, LIMS1, CD59, NAT1, PSMG1, ANXA2, NQO1, CBR3, SEC24D, ANXA11, CLMP, TNFRSF1A, HEXIM1, RAB27B, EMP3, CD44, SLC25A1P5, TMED7-TICAM2, FAM3C2P, MSRB3, MAP2K1, FAS, KCTD4, SIX4,
DSG2, CAVIN1, AC090094.1, RHOA, FOSL2, NIBAN2, TBK1, CTTN, KDSR, RP13-128O4.3, CEBPB, FXYD5, CIMAP1B, VRK2, GJD3, STBD1, ZCCHC24, LRRC8E, EIF4H, RRBP1, PELO, TBXA2R, ADAT3, KCNN4, DCBLD1,
PLOD2, ZDHHC7, MYOF, VPS4B, RHOC, CLCF1, LMNA, GCSAM, FHL3, CD99, SHROOM1, POGLUT3, DLC1, CHMP4C, CD58, SH3KBP1, WDFY1, CAP1, ACOT9, VASP, GBP3, GPAT3, ULBP2, ARHGAP18, NANS,
AP1M2, NMI, MAGT1, MYDGF, ARRDC2, VAMP3, TLN1, VEGFC, RAB11FIP5, ANXA1, ANO10, ACO1, ELK3, KLHL5, WDR1, PCGF5, TICAM2, RAB8A, SLC30A1, ISG15, TMOD3, SMIM10, TMBIM1, FRMD6, FLII,
IFNWP19, CAV1, STK17B, ARCN1, ARPC5, C6orf89, RSU1, AC013461.1, SLC35A2, AHRR, CTNNA1, TRIM5, PCED1B, TMED7, AXL, SMS, ARPC1B, SEPTIN10, HTR7P1, STARD5, TMEM165, SH2D4A, PLCB3, IRAK1, SSR3,
ATP1B3, ARPC2, HHEX, KCNJ5-AS1, OSGIN2, RP11-686D22.7, FLOT1, EIF5A, TOR4A, CIB1, SOAT1, NOTCH2, PPP1R9B, WWC3, LIMA1, ZNF703, MSN, TRAM1, SEC61A1, RRAS, SDC4, MAFG, KIF1C, MAPKAPK2, CDKN1A,
PAWR, RAB12, TICAM1, S100A13, FAHD1, BCL10, NDFIP2, ARF6, VCL, LRRC59, RP11-686D22.3, ICAM3, S100A16, ELF1, SYDE1, CLINT1, ENDOD1, NCEH1, IKBIP, ADRB2, RALBP1, TBC1D2, IKBKE, EIF5A2, RHBDF1,
IFIH1, UGDH, RAB13, GUCD1, RNASEH1, KRT8P47, GPR176, RAB9A, ERGIC1, ASPH, DSTN, EIF3A, MGAT2, ELF4, KTN1, BAX, RPS27L, PALM2AKAP2, ALCAM, LATS2, PNPO, HEXB, S100A10, PTPN11, QSOX1,
C3orf52, CBX6, TAX1BP3, NRBF2, PAPSS2, HCCS, TMEM263, TOB2P1, SGPP1, ITPKA, COPG1, STEAP3, NKX3-1, SIX1, IL15RA, RAB34, NIPA2, FAM91A1, GTF2E2, GLIPR1, CYBRD1, DAPK3, PLK2, CHIC2, ILK
